COMPOUND 14K [PMID: 21982499]
Homo sapiens, DGIdb

Targets (5):
- PIM2 (Pim-2 proto-oncogene, serine/threonine kinase): inhibitor; GuideToPharmacology
- PIM1 (Pim-1 proto-oncogene, serine/threonine kinase): inhibitor; GuideToPharmacology
- CSNK1G3 (casein kinase 1 gamma 3): inhibitor; GuideToPharmacology
- PIM3 (Pim-3 proto-oncogene, serine/threonine kinase): inhibitor; GuideToPharmacology
- FLT3 (fms related receptor tyrosine kinase 3): inhibitor; GuideToPharmacology
